Organism: Saccharomyces cerevisiae S288C
Source: Saccharomyces Genome Database phenotype annotations

Genes whose perturbation gives this phenotype (22):
- COX11 (Cox11p): null, classical genetics PMID:11673090
- DDC1 (Ddc1p): null, homozygous diploid, competitive growth, growth for 5 generations PMID:16121259
- ECM22 (Ecm22p): null, homozygous diploid, competitive growth, growth for 5 generations PMID:16121259
- HFM1 (DNA helicase): null, homozygous diploid, competitive growth, growth for 5 generations PMID:16121259
- POL32 (DNA polymerase delta subunit POL32): null, homozygous diploid, competitive growth, growth for 5 generations PMID:16121259
- PSO2 (DNA cross-link repair protein PSO2): null, homozygous diploid, competitive growth, growth for 5 generations PMID:16121259
- RAD1 (ssDNA endodeoxyribonuclease RAD1): null, homozygous diploid, competitive growth, growth for 5 generations PMID:16121259
- RAD10 (DNA repair protein RAD10): null, homozygous diploid, competitive growth, growth for 5 generations PMID:16121259
- RAD14 (DNA repair protein RAD14): null, homozygous diploid, competitive growth, growth for 5 generations PMID:16121259
- RAD17 (Rad17p): null, homozygous diploid, competitive growth, growth for 5 generations PMID:16121259
- RAD18 (E3 ubiquitin-protein ligase RAD18): null, homozygous diploid, competitive growth, growth for 5 generations PMID:16121259
- RAD2 (ssDNA endodeoxyribonuclease RAD2): null, homozygous diploid, competitive growth, growth for 5 generations PMID:16121259
- RAD4 (Rad4p): null, homozygous diploid, competitive growth, growth for 5 generations PMID:16121259
- RAD5 (DNA helicase RAD5): null, homozygous diploid, competitive growth, growth for 5 generations PMID:16121259
- RAD51 (recombinase RAD51): null, homozygous diploid, competitive growth, growth for 5 generations PMID:16121259
- RAD52 (recombinase RAD52): null, homozygous diploid, competitive growth, growth for 5 generations PMID:16121259
- RAD54 (DNA-dependent ATPase RAD54): null, homozygous diploid, competitive growth, growth for 5 generations PMID:16121259
- RAD6 (E2 ubiquitin-conjugating protein RAD6): null, homozygous diploid, competitive growth, growth for 5 generations PMID:16121259
- RAD9 (chromatin-binding protein RAD9): null, homozygous diploid, competitive growth, growth for 5 generations PMID:16121259
- REV1 (deoxycytidyl transferase): null, homozygous diploid, competitive growth, growth for 5 generations PMID:16121259
- REV3 (DNA-directed DNA polymerase): null, homozygous diploid, competitive growth, growth for 5 generations PMID:16121259
- YDL041W: null, homozygous diploid, competitive growth, growth for 5 generations PMID:16121259

Phenotype: resistance to chemicals: decreased (psoralen)
Parent terms: is a resistance to chemicals: decreased
